# retrograde protein transport, ER to cytosol

Organism: Saccharomyces cerevisiae S288C
Source: Gene Ontology annotations
Aspect: biological process
Evidence codes: IBA biological aspect of ancestor; IDA direct assay; IMP mutant phenotype

The directed movement of unfolded or misfolded proteins from the endoplasmic reticulum to the cytosol through the translocon.

Genes annotated directly (12):
- YET2 (Yet2p): involved in, IBA
- CDC48 (AAA family ATPase CDC48): involved in, IMP PMID:11740563; IDA (has input UBC6) PMID:32588820; IMP (has input UBC6) PMID:32588820; IBA
- YET3 (Yet3p): involved in, IBA
- YET1 (Yet1p): involved in, IBA
- SEC61 (translocon subunit SEC61): involved in, IMP PMID:10635318; IMP PMID:9303298
- YOS9 (Yos9p): involved in, IMP PMID:24292014
- NPL4 (nuclear protein localization protein 4): involved in, IMP PMID:11740563
- HRD1 (E3 ubiquitin-protein ligase HRD1): involved in, IMP PMID:24292014; IDA PMID:27321670; IBA
- DER1 (derlin): involved in, IMP PMID:24292014
- HRD3 (ubiquitin ligase complex subunit HRD3): involved in, IMP PMID:24292014
- UFD1 (polyubiquitin-binding protein UFD1): involved in, IMP PMID:11740563; IMP PMID:11813000
- SSM4 (E3 ubiquitin-protein ligase SSM4): involved in, IDA (has input UBC6) PMID:32588820; IMP (has input UBC6) PMID:32588820

Identifier: GO:0030970
Synonyms: protein dislocation from ER; protein retrotranslocation, ER to cytosol; retrograde protein transport, endoplasmic reticulum to cytosol
Parent terms: is a protein transport; part of ERAD pathway
